Organism: Gallus gallus
Source: Gene Ontology annotations
Aspect: biological process
Evidence codes: IBA biological aspect of ancestor; IEA electronic annotation

Genes annotated directly (4):
- B4GALT5 (beta-1,4-galactosyltransferase 5): involved in, IEA
- B4GALT6 (beta-1,4-galactosyltransferase 6): involved in, IEA
- SRRM4 (serine/arginine repetitive matrix 4): involved in, IBA
- LOC100859314 (uncharacterized LOC100859314): involved in, IEA

Further genes annotated to more specific terms (12):
A0A8V0ZRK3, ADGRB3, ANKS1A, C1QA, CNTN2, DLG2, EPHA8, KCNIP2, MYOC, NRCAM, SCARF1, SCLT1

GO term: neuron maturation
A developmental process, independent of morphogenetic (shape) change, that is required for a neuron to attain its fully functional state.
Identifier: GO:0042551
Parent terms: is a cell maturation; part of neuron development
Child terms with annotated genes: neuron remodeling (6); neuronal ion channel clustering (6)
